Organism: Macaca mulatta
Source: Gene Ontology annotations
Aspect: biological process
Evidence codes: IBA biological aspect of ancestor; IEA electronic annotation

Genes annotated directly (3):
- A0A5F8AF03: involved in, IBA
- RBP4: involved in, IEA; IBA
- STRA6: involved in, IBA; IEA

GO term: retinol transport
The directed movement of retinol into, out of or within a cell, or between cells, by means of some agent such as a transporter or pore. Retinol is vitamin A1, 2,6,6-trimethyl-1-(9'-hydroxy-3',7'-dimethylnona-1',3',5',7'-tetraenyl)cyclohex-1-ene, one of the three components that makes up vitamin A.
Identifier: GO:0034633
Synonyms: vitamin A1 transport
Parent terms: is a organic hydroxy compound transport; is a terpenoid transport
